Phenotype: Vanishing testis
Species: Homo sapiens
Database: Human Phenotype Ontology gene annotations
Description: A condition which is considered to be due to the subsequent atrophy and disappearance in fetal life of an initially normal testis. In the presence of spermatic cord structures is evidence of the presence of the testis in early intrauterine life. When associated with a blind-ending spermatic cord, this entity is named as his absence of a testis in an otherwise normal 46XY male is usually unilateral and is assumed to be a consequence of intrauterine or perinatal torsion or infarction.
Identifier: HP:0012870
Parent terms: is a Abnormal testis morphology

Genes with this phenotype in their diseases (11):
- SOX9 (SRY-box transcription factor 9): 46,XY partial gonadal dysgenesis (ORPHA:251510, very frequent)
- MAP3K1 (mitogen-activated protein kinase kinase kinase 1): 46,XY partial gonadal dysgenesis (ORPHA:251510, very frequent)
- GATA4 (GATA binding protein 4): 46,XY partial gonadal dysgenesis (ORPHA:251510, very frequent)
- WT1 (WT1 transcription factor): 46,XY partial gonadal dysgenesis (ORPHA:251510, very frequent)
- SRY (sex determining region Y): 46,XY partial gonadal dysgenesis (ORPHA:251510, very frequent)
- NR5A1 (nuclear receptor subfamily 5 group A member 1): 46,XY partial gonadal dysgenesis (ORPHA:251510, very frequent)
- VAMP7 (vesicle associated membrane protein 7): 46,XY partial gonadal dysgenesis (ORPHA:251510, very frequent)
- DHX37 (DEAH-box helicase 37): 46,XY sex reversal 11 (OMIM:273250); 46,XY partial gonadal dysgenesis (ORPHA:251510, very frequent)
- NR0B1 (nuclear receptor subfamily 0 group B member 1): 46,XY partial gonadal dysgenesis (ORPHA:251510, very frequent)
- WWOX (WW domain containing oxidoreductase): 46,XY partial gonadal dysgenesis (ORPHA:251510, very frequent)
- ZFPM2 (zinc finger protein, FOG family member 2): 46,XY partial gonadal dysgenesis (ORPHA:251510, very frequent)
